# PD179171

Organism: Homo sapiens
Source: Probes & Drugs

Targets (4):
- ALOX5 (arachidonate 5-lipoxygenase): biochemical pActivity 6.16
- PTGS2 (prostaglandin-endoperoxide synthase 2): biochemical pActivity 4.52
- PTGS1 (prostaglandin-endoperoxide synthase 1): biochemical pActivity 4.52
- DAO (D-amino acid oxidase): biochemical pActivity 5.35
